Phenotype: Increased CSF methionine concentration
Species: Homo sapiens
Database: Human Phenotype Ontology gene annotations
Description: Concentration of methionine in the cerebrospinal fluid above the upper limit of normal.
Identifier: HP:0500210
Synonyms: High methionine levels in cerebrospinal fluid
Parent terms: is a Abnormal CSF methionine concentration

Genes with this phenotype in their diseases (1):
- ADK (adenosine kinase): adenosine kinase deficiency (OMIM:614300, 2/2)
